# ribose 1,5-bisphosphate phosphokinase activity

Organism: Escherichia coli K-12
Source: Gene Ontology annotations
Aspect: molecular function
Evidence codes: IBA biological aspect of ancestor; IDA direct assay; IEA electronic annotation

Catalysis of the reaction: D-ribose 1,5-diphosphate + ATP = 5-phospho-alpha-D-ribose 1-diphosphate + ADP + H+.

Genes annotated directly (1):
- phnN (ribose 1,5-bisphosphate phosphokinase): enables, IDA PMID:12700258; IEA; IBA

Identifier: GO:0033863
Parent terms: is a phosphotransferase activity, phosphate group as acceptor; is a carbohydrate kinase activity
